Organism: Rattus norvegicus
Source: Gene Ontology annotations
Aspect: molecular function
Evidence codes: IEA electronic annotation; ISO sequence orthology

Genes annotated directly (2):
- Amer1 (APC membrane recruitment protein 1): enables, IEA; ISO
- Lrrk2 (leucine-rich repeat kinase 2): enables, IEA; ISO

GO term: beta-catenin destruction complex binding
Binding to a beta-catenin destruction complex.
Identifier: GO:1904713
Synonyms: APC-Axin-1-beta-catenin complex binding; Axin-APC-beta-catenin-GSK3B complex binding; BDC binding; beta-catenin degradation complex binding
Parent terms: is a protein-containing complex binding
